# Acidosis

Organism: Homo sapiens
Source: DisGeNET, all sources
Class: Pathologic Function

Score 0.3 or more (2):
- NFE2L2 (NFE2 like bZIP transcription factor 2)
- SLC9A4 (solute carrier family 9 member A4)

Score 0.1 to 0.3 (18):
ADM, AMT, CPS1, CYP27B1, OTC, SLC26A4, SLC34A1, SLC6A14, CLDN14, CYP11A1, ETFA, ETFB, ETFDH, HSD3B2, MARS1, SLC2A2, WDR35, EPG5

Score below 0.1, mostly text-mined (8):
CA9, IGF1, IGFBP3, KCNK2, GPR65, SLC12A7, IGK, PDP1

UMLS: C0001122
